Prenatal Lethality, Incomplete Penetrance MP:0011101
Mus musculus, Enrichr library MGI Mammalian Phenotype Level 4 2024

Set type: genes associated with a phenotype
Resource: http://www.informatics.jax.org/

Genes (359):
Npc1, Pierce1, Cybb, Srebf2, Spic, Adrb1, Itpa, Frem2, Kcnk5, Nap1l1, Fkbp4, Angptl4, Rasa3, Kit, Hba-x, Gdf3, Tacc3, Dio3, Gpd2, Nfkbiz, Usp22, Tnip1, Lfng, Shc1, Pfn1,
Casp9, Bcl2l1, Nmt1, Rhbdf1, Wdfy3, Pinx1, Ppp1r14c, Ppia, Rb1, Cyp26a1, Fgf8, Dag1, Vhl, Myh10, Hnrnpa1, Fancd2, Tsix, Cetn2, Adamts17, Brca2, Fasn, Cited2, Gars1, Pdpk1, Ddc,
Pmm2, Dnmt1, Ank1, Syt5, Gtf2i, Rgcc, Zdhhc16, Dnmt3a, Rpl5, Kdm4c, Setd7, Tet1, Wwtr1, Fras1, Arl3, Mep1b, Atp2a2, Lbr, Safb, Arhgef12, Trp53, Wfs1, Eif2ak3, Chga, Vcam1,
Tex19.1, Axin2, Ensa, Son, Dab1, Hif1a, Ptch1, Kcnq3, Gcgr, Map3k8, Plagl1, Ncoa6, Apex1, THUMPD3-AS1, Rnf130, Dbnl, Ache, Fbl, Hic2, Itpr1, Casp3, Fgfr1, Trp73, Sptb, Tbk1,
Cavin1, Kcnq5, Sox2, Brca1, Crebbp, Col4a2, Golga2, Phb1, Mmp14, Nr4a3, Frem1, Celsr1, Pds5a, Ank3, Hoxb4, Sall4, Mrtfa, Ggnbp2, E2f3, Rxrb, Cpb2, Gopc, Rbm47, Tasp1, Adcy7,
Pomc, Fn1, Lpar4, Wnt7a, Dnaaf5, Aplnr, Sirt6, Mcoln3, Zfp30, Pkd1, Dscam, Mtmr2, Igf1, Tardbp, Tie1, Chm, Drc2, Kcnq2, Kdm6a, Ctnnb1, Stxbp3, Atxn2, S100a4, Hikeshi, Hsf1,
Efnb3, Tead2, Eef1e1, Tfap4, Col4a1, Pax6, Ubr2, Wdtc1, Zfpm2, Crbn, Cbl, Lrrc8a, Calm1, L1cam, Ptgir, Pkhd1, Mcm3, Kif1a, Nr5a2, Ttn, Hs6st1, Kpna6, Cebpb, Gli3, Kitl,
Twist1, Ift56, Hat1, Hmox1, Epas1, Wbp11, Mplkip, Parp1, Rad21, Lig4, Rgma, Ppm1d, Phb2, Col2a1, Pcsk1, Kmt5b, Tial1, Spta1, Cxcl14, Xist, Porcn, Cfap43, Eif3f, Cbfb, Kcnn2,
Skil, Dhx58, Itga7, Rpl38, Pdlim3, Shb, Mfsd12, Slc20a1, Jmjd6, Shh, Surf1, MORC2, Aqp5, Tshr, Pcgf6, Zdhhc5, Ppard, Bmpr2, Hsf2bp, Aqp1, Hsf2, Meg3, Nup35, Tgif1, Smad2,
Gja1, Yy1, Ttbk2, Aebp1, Lgr4, Lifr, Slc12a8, Lats1, Zic3, Rogdi, Pds5b, Magel2, Ebp, Bmp4, Apoh, Lrp6, Supt20, Fubp1, Sox10, Cycs, Polb, Asxl2, Patz1, Lmtk2, Wt1,
Dll4, Smchd1, Pten, Luzp1, Ube2a, Mbtps1, Sdccag8, Pth1r, Slc2a9, Cux2, Ccnd1, Hdac2, Dlx5, Trim66, Slc2a8, Apob, Adgrg6, Bicc1, Nrp2, Avil, Ccdc47, Nfatc3, Chd2, Psap, Hdac1,
Spr, Plxnd1, Mafg, Rbms1, Sh3rf2, Traf4, Cdk2, Pnp, Dhcr24, Skor2, Psen1, Htt, Gnas, Mgrn1, Msi2, Zfp42, Gnptab, Csf2, Rock2, Gata1, Myh3, Acadl, Nodal, Mdm2, Hnf1a,
Vezf1, Galnt1, Pgap1, Cntn1, Snx27, Chtf18, Kpna2, Dnaaf4, Fbxo38, Procr, Ets1, Por, Mkks, Hnrnph2, Tmco1, Pepd, Nin, Orai1, Xrcc5, Rtca, Atr, Nell1, Atrx, Nherf1, Add1,
Fign, Jam3, Cemip, Bcl6, Prdm16, Notch2, Mex3a, Egfr, Atp7a, Thbs1, Ctsd, Tgfb1, Plod3, Sema3a, Fech, Ifitm5, Dido1, Clptm1l, Twsg1, Bloc1s2, Spdef, Gdf1, Stard7, Rabl3, Pax3,
Arnt, Tbx3, Pros1, Abca3, Rec8, Amotl1, Slc31a1, Mgat2, Gata6
